APC (APC regulator of Wnt signaling pathway)
Homo sapiens, ChIP-Atlas target genes

Method: ChIP-seq peaks within 1 kb of the transcription start site, averaged over public experiments; at most 1,000 genes are listed

Genes ranked by mean peak score (1000):
ARRDC4, NR1D2, NKIRAS1, AGAP11, PER2, PLD6, RALGDS, GET4, LAMP1, TRAPPC6A, BLOC1S3, TEF, CRY1, NOL8, CENPP, DBP, CRY2, EIF5A2, NR1D1, LRRC56, NR6A1, NPTN, PPP1R3B, USP36, PER3,
MTBP, MRPL13, MTRNR2L8, OSGIN1, ZDHHC6, VTI1A, SUPT7L, SLC4A1AP, ANKRD12, HLF, ISY1-RAB43, ISY1, CCDC85B, RMND1, DCPH1, GTF3A, CDK4, ALKBH3, MARCHF8, PEX3, ADAT2, MTRNR2L2, HOOK2, TACO1, WDR11,
PIP4P1, RRAGC, FLCN, NME1-NME2, NME1, IER3, SLC25A13, CEP63, ANAPC13, TBL1X, RAD9A, TBCEL-TECTA, TBCEL, TRAPPC2L, GALNS, WBP2, KRR1, ZNF408, ARHGAP1, YAP1, TMEM185B, GOLGA3, PLEKHG2, PROSER1, NHLRC3,
SLC35B1, AVPI1, KAT5, ZNF165, RBM42, POLR3F, DZANK1, WASHC2C, NDUFB3, HYCC2, COPS4, STX16, MED23, UBE3B, PHKG2, PIH1D2, NKAPD1, CAMKK1, TSN, FAM117B, TSR3, RNF43, GNPTG, HIF1A, SMG8,
SOX12, ALG10B, CREBRF, UTP18, MBTD1, YPEL5, COLEC11, VIRMA, TMEM116, ERP29, PDP2, MC1R, RPS7, PHF3, GGA2, SUMF1, SFSWAP, LDHA, SLC25A10, SSNA1, ANAPC2, CCDC24, NUP107, DDT, MRPL45,
RRP9, PARP3, VPS50, MTHFD1L, MAPKAPK5, HEPACAM2, TMEM222, GBE1, SMAD7, ICAM5, CRBN, NDUFS7, PPP2R3A, NMNAT1, LZIC, CUTA, WDR24, EMC2, MAL2, TMEM41A, RBBP5, IFT38, WASHC2A, SNAP29, PI4KA,
REXO4, COX16, ANAPC5, STX18, EIF3F, CLCN7, FLOT1, SLC20A1, PC, NEURL2, CTSA, SLC25A53, SP2, TRMO, CLN6, HPS5, GTF2H1, ITGB3BP, EFCAB7, SAP30BP, RECQL5, GYG1, HSPBAP1, CCAR2, TRIP4,
SUPV3L1, SEC13, DGAT2, ZNF292, VMA12, POLDIP2, NEBL, HAGH, FAHD1, HPS1, BHLHE40, SPATA9, RHOBTB3, PDE4A, SSBP1, CCDC59, YJU2, NDUFS3, KBTBD4, DCP1A, USP30, GTF3C5, COPS7B, KEAP1, GPAM,
HMGA2, DDTL, RBM48, PEX1, HERC3, SLC33A1, LONP1, DACT3, CATSPERD, DUSP7, ZSCAN31, MTIF2, G6PC3, NUF2, ATXN2, BRF2, AMDHD2, ZNF576, IRGQ, COMMD2, SLC35A5, ATG3, SLC49A4, ILF3, PUS10,
PEX13, COMMD8, UNC5B, MRTO4, EMC1, VPS13B, GTF2H4, TRIP6, TENT5B, MAPK6, DDX5, RAB3IL1, CWF19L1, CWC25, SYNRG, ARMC1, MRPL48, RTTN, UQCC6, SF3A3, NUDCD3, EPOP, PDCD6IP, MRPL21, IGHMBP2,
CD164, AURKAIP1, MRPS31, FBH1, ANKRD16, TSLIG2, ALG10, NOCT, EIF2D, NSA2, GFM2, UBE2Q1, THNSL1, PPWD1, CENPK, TWNK, SURF6, MRPS18C, MRPL43, HELQ, PLEKHF2, IDH3B, FNIP1, TOP3B, MRPS23,
CCDC97, MRPL3, GTF3C3, MTHFR, CLCN6, SENP1, PIGW, PFKM, MYO19, NUP214, UVRAG, PSME3, PALD1, VPS33A, NAGPA, SLC25A36, ACAD9, ZC3H3, VPS26A, MICAL2, CLTC, WDR36, WDR25, WARS1, DMAP1,
SPNS1, DDX18, SNRPE, PER1, KLF11, FAF1, OPA1, WASHC5, NSMCE2, SELENOH, RNF166, CTU2, SLC30A1, MRM3, GLOD4, FOXRED2, OAZ3, MRPL9, TTC21B, EGFR, HES1, APRT, TRIM8, ISOC2, OSBPL1A,
ZNFX1, LRFN4, BLOC1S1, AAR2, GATB, SLC4A2, MRPL44, OSGEP, APEX1, RPTOR, HEXA, SAMD11, HNRNPA1L2, PPIP5K2, GTF2H3, GIN1, EIF2B1, PDK2, EIF1AD, BANF1, PCID2, CUL4A, SEC22B, KHSRP, YIPF2,
TIMM29, CPSF1, SNRPD3, GUCD1, VPS9D1, TCERG1, TMEM208, FBXL9P, CHAMP1, SRSF11, OPLAH, LRRC40, ENDOV, ZBTB40, SLC24A1, INTS14, PUM3, CACTIN, DUSP28, CDK5RAP1, ANKMY1, CNNM2, KLLN, POC1B-GALNT4, KLRC2,
RIMOC1, RAD51AP1, FANCD2, FERRY3, UQCC4, ZBTB45, RHEBL1, NAPA, DGLUCY, KLHL20, C17orf75, HNRNPF, NFX1, POLR1H, TMEM242, RBM28, WDR83OS, WDR83, PLEKHM3, SF3B6, FAM228B, ATIC, RNASEK, POLR1D, HEMK1,
NUP54, ADPGK, VAC14, SLC25A22, CCDC86, PPP1R13L, POLR1G, RLF, SPATA12, FCF1, AREL1, PEMT, ZNRF2, RPS20, SLC35B2, LRRC58, VPS28, PALLD, TUT1, UTP3, TRDMT1, NOC4L, DDX51, LSG1, TRIAP1,
VPS52, TIMM9, SNAP47, RPS18, KIAA0586, JMJD4, LARP1, TRMU, SMN2, SMN1, MITD1, UCHL5, RO60, IPO4, RIN1, TNPO3, RFFL, INTS12, GSTCD, TSFM, NDUFC2-KCTD14, NDUFC2, TBL3, TBCK, RPS26,
AIMP1, C1D, MRPL16, RSAD1, RRP15, RWDD1, EIF3H, C8orf33, GTF2H2C_2, ASS1, MRPL1, CTHRC1, SLC35A4, APBB3, CDC14B, NOP16, HIGD2A, RAB5B, ACSF3, MNAT1, HOXA3, SNRPB2, NAT10, CDKAL1, UBA5,
MRPL40, HIRA, ACAD11, EIF4A1, TPRKB, RAD54L2, RAD50, TXN2, TEFM, G3BP1, UCKL1, NGDN, XAB2, SECISBP2, SSBP2, PPFIA4, C10orf88, MRPL10, LRRC46, MYL12A, GTF2H2, HK2, WDR74, VPS45, OXNAD1,
DPH3, THAP10, LRRC49, RPL3, MRPS11, MRPL46, CCNG2, SLC16A1, GET3, ZMAT2, TMEM230, LNX2, ATG14, KLF10, GOSR2, NFE2L2, GTF2H2C, POLR2K, CLASP2, NXT2, LSM5, XKR9, LACTB2, TIMM22, NCBP2AS2,
NCBP2, FAM76A, PINX1, GSTO2, MCAT, ATP6V1C1, CENPBD1P, PABPC1, ESRP2, MKRN2, TMEM101, FASTKD2, ZNF770, SCRIB, HES4, PAK1IP1, C6orf52, NUDT5, KDM4C, CDC123, ADPRHL1, EPM2A, EIF3E, TATDN2, MAGOHB,
SRRD, PFAS, HPS4, PAFAH2, EIF4G1, ZNF561, H4C12, TRMT2A, RANBP1, U2SURP, SNX12, SLBP, EMC4, TTC4, NTMT1, FAM156B, FAM156A, ZNF830, CCT6B, ZBTB37, INTS1, MET, ZZZ3, COA6, AQR,
DNM2, CHMP1B, NSFL1C, RPL12, PNO1, MXD3, LRSAM1, IPO11, EFTUD2, DNAAF19, RPS6, FAM149B1, ECD, SCN5A, ADNP2, FRAT2, CLDN2, ATXN7L1, USPL1, RFXANK, PSMF1, NDUFA2, IK, HMGB1, BORCS8,
ZNF263, ZMPSTE24, TATDN3, NSL1, TBC1D19, PTDSS1, MTERF3, RNMT, MIMS1, RPL37, KCTD5, ZFAND2A, HARBI1, TSLIG3B, ATG13, POMZP3, EPB41L4B, DUS2, DDX28, RPSA, AP1G1, PES1, DRG2, TTI2, NDUFAF4,
MAF1, KLHL32, BMS1, MRPL58, GALK2, COPS2, CCDC6, SSU72, ZNF212, SERF2, PIGL, BAHCC1, ATP6V1H, NUCLEOLIN, PMS2, AIMP2, ERLIN1, DPP7, DCAF4, NDUFAF1, LAMTOR4, SNAPC5, MTOR, MAGOH, ATR,
WDSUB1, ZNF124, SNRPC, RTF2, XPNPEP3, ST13, AP5Z1, MRPL39, YARS1, THAP5, S100PBP, DNAJB9, GPATCH3, ZNF23, REXO1, IFRD2, TRMT61B, RPL38, ABT1, NRAS, COPS8, TFB2M, CNST, STMN1, GEMIN7,
TOR1AIP1, TIGD6, HMGXB3, HRH1, AXL, LMAN2, GRHL3, ERLIN2, DIAPH1, WDR62, THAP8, CORO7-PAM16, CORO7, TNPO2, TFPT, PRPF31, POLI, MTMR2, STOML2, ZNF668, ZNF646, ZNF581, TRAF7, TOMM22, JPH1,
PUM2, STAM, PXT1, PPAT, PAICS, KCTD20, ITPRIPL2, SREK1IP1, EIF4A2, CWC27, COQ8A, COMMD1, CCT4, UNC79, UBQLN1, BTBD7, SMAD3, RPS3A, RPL28, LDAH, GTF2A1, TAF1D, SLC3A2, CD320, BKGD,
POU3F1, METTL1, GMFB, EEF1AKMT3, VPS37A, RPS6KA4, CNOT7, HS3ST1, CDK11A, TBC1D22A, H4C11, TBC1D23, SLC35A3, MVB12A, LIN52, ALDH6A1, VPS11, DHX40, ZC3HC1, TBC1D17, DNAJB12, BRPF1, AKT1S1, ADK, EIF3A,
BOD1L1, TEDC1, MIS18A, PDE12, KLHDC4, GBA1, ITPRIP, PPIL4, DPY19L4, DDX19A, DVL2, B4GALT7, VPS25, LNX1, THUMPD1, RANBP6, KHDRBS1, CDK11B, FRA10AC1, DPH1, BNIP1, RPL9, LIAS, RPLP0, HNRNPD,
ADNP, ZSCAN22, TRUB2, POLR2J3, FRG1, COQ4, IFT56, ZNF195, ZER1, TAF11, KMT2A, RPL32, LAS1L, NVL, MRPS7, GIPC1, GGA3, CDCA7, SCAF11, PTP4A1, LMNA, MAP3K7, KLF16, ZCCHC4, XRCC5,
TSEN15, VTA1, NMBR, ARF4, PCNP, NR1H3, ACP2, SH3BP4, MTMR9, DDX1, BZW2, ANKMY2, RPL7, RDH10, LTN1, SLX9, TAF9, RAD17, POLDIP3, AK6, YBEY, VPS8, OSBP, MCM3AP, ATG16L1,
SMG7, NDUFAF6, PFDN2, NIT1, ASPH, SART1, CLPTM1, RPS2, MROH6, ING4, SEC31A, CDCA7L, RABGGTB, COPS7A, HMGCL, TRMT1, PPP1R11, PPFIBP2, PDHB, L3HYPDH, JKAMP, EEF1A1, DNAJC11, CYCS, USP16,
NDUFA12, TTC7A, MCFD2, KIAA0513, WDPCP, MDH1, SYBU, SRFBP1, RPL5, RIOK2, MAN2C1, WDR43, PARPBP, PARP2, NUP37, H4C15, H4C14, PTCD3, POLR1A, TRMT44, RPL7A, RNF187, MED22, ACOX3, SERP1,
EIF2A, STAT1, SUGCT, SLF2, MPLKIP, MTF2, BRWD1, RPL29, GTF2IRD1, AEN, KLF15, UTP23, SFXN2, MTCH2, ARL3, MRPL27, EME1, DUS1L, PAM, NOLC1, HCFC2, GLT8D2, ARL4A, GTF2B, EXOSC5,
BCKDHA, TBC1D15, NDUFA10, IRAG1, GAR1, RPS27, RGPD2, RGPD1, RBM19, ERCC5, TXNDC12, POLB, BTF3L4, ARL14EPL, MMUT, CENPQ, RRP1, MRPL37, CYB5R5, TOMM6, CFAP410, EIF3B, FBXW2, DUS3L, POLR2H,
CLCN2, WTAP, TYW1, SOD2, SBDS, MVD, ZWILCH, RPS12, RPL4, RPL21, ATAD3A, ZNF696, PPIL3, NIF3L1, GLS, CACYBP, EIF3D, CYP51A1, TMEM97, SPHK2, RPL18, RBM18, MRRF, ZNF296, NDUFAF5,
HIVEP1, ESF1, TATDN1, RPLP1, NDUFB9, ELOC, STAM2, SPAG9, TRUB1, RPL27, CLPTM1L, PPRC1, HBS1L, DNTTIP2, HNRNPDL, PARG, KLRC3, TMEM203, TMEM14C, TFIP11, SLC30A6, NDOR1, MKRN3, RPL10A, CLK3,
TAF6, CNPY4, RNF6, PURB, HERPUD1, RTEL1, PHF5A, LIG4, CCDC107, ACO2, ABHD13, SKIC2, NELFE, WDR53, TMEM128, FBXO45, EIPR1, VMAC, TSG101, NRDE2, NDUFA11, MARVELD2, HINT3, BMP2K, SMC3
